Transcription factor: Ctcf (CCCTC-binding factor) (part 2 of 9)
Species: Mus musculus
Database: UniBind robust binding sites
Method: ChIP-seq peaks with a well-placed motif match, within 1000 bases of a transcription start site; from most of the collection's experiments

Genes with a site, most supported first, continued:
Capn8, Slc35f1, Tmprss9, Rpl23a, ENSMUSG00000065676, Trim80, Mylk4, Gm49410, Mapk8ip3, ENSMUSG00000073415, ENSMUSG00000103843, ENSMUSG00000086389, Dbt, ENSMUSG00000107232, Gm32585, ENSMUSG00000108861, Msl3, Paqr8, 6720483E21Rik, Mir8103, Ncoa1, Npr3, Trp53i11, Sycp2, ENSMUSG00000078494,
ENSMUSG00000108496, ENSMUSG00000079511, Ccdc142, ENSMUSG00000108147, Gm3336, Syce2, Htr3b, Ccdc28a, ENSMUSG00000096977, Gm32307, Tafa5, ENSMUSG00000098043, Srp19, Gm13473, Gm12440, ENSMUSG00000085558, Tnfrsf9, ENSMUSG00000088949, Dnhd1, Zranb1, Cyld, Gm2109, Smarcc2, Mir8105, Spata31d1e,
Trav3-4, Gm5144, Ldlrad2, Disp3, ENSMUSG00000107079, Cpne2, Tcstv6a, Fndc1, Myo5b, Gle1, Rcc2, Limk1, M1ap, Sympk, 3110040N11Rik, Gm45016, Aldh1a2, Lsamp, Gm43425, Gm50263, Usp42, Zim1, Foxa3, Gm45845, C1qtnf5,
Sell, Nkain2, Rnf135, ENSMUSG00000095571, Oxct1, ENSMUSG00000087221, Efcab6, Hmgb1-ps6, Kif20b, Pfkfb3, ENSMUSG00000102595, Mlxipl, Jagn1, Clec2d, ENSMUSG00000109194, Snrnp25, Ttc7b, Ccdc88c, ENSMUSG00000103271, Psmb5, Zfp952, Actl10, Gm14169, Pde5a, 5031425E22Rik,
Kmt2e, ENSMUSG00000074256, Cmtm6, Limd1, ENSMUSG00000102207, Bloodlinc, Gm49204, Mir686, Aars2, Cdc42ep2, Mir669n, Mterf1b, Map7, Ppm1h, Ccdc42, Gm22927, Spice1, Pgap6, Tmem151b, Ptprm, Gm41611, Gm24432, Ube2d2a, Kcnb1, 1110018N20Rik,
Med18, Mir7019, ENSMUSG00000109467, Dst, Gm29610, Ighv11-2, Snai2, Dhx16, ENSMUSG00000106371, ENSMUSG00000083435, Zfp783, Gm25345, Swsap1, Asnsd1, Gm28551, Asdurf, Ccdc42os, ENSMUSG00000076655, Gm48938, Dvl1, ENSMUSG00000105542, Gm44573, Mei4, Tnfrsf11a, Gm37431,
Utp6, Cyp21a1, Adra1d, ENSMUSG00000088933, Sema3c, Dhx37, Pals2, Ppp4r2, Pidd1, ENSMUSG00000094634, Gm15950, Med15, Plpp6, Spata6l, Gatad1, ENSMUSG00000086047, Gm43752, Hip1, Rpia, Dact3, 9330104G04Rik, Gm37105, Eomes, Bend6, Dgkeos,
Calcoco2, Pvalb, ENSMUSG00000084511, ENSMUSG00000097299, Clptm1, Camta2, Gm11196, Chkb, Hectd3, Ppp1r3b, Gm45469, Gm16151, Nab1, Gm11422, ENSMUSG00000069785, Btbd17, 9130015A21Rik, ENSMUSG00000091942, Mtdh, Tnk2os, Sema4g, Gm28872, Parp16, ENSMUSG00000103978, Nr2c1,
Bbs10, Arsb, Gm47210, Hunk, Pcdhb16, ENSMUSG00000086939, ENSMUSG00000106383, Gm12488, Tctn1, Rtbdn, Adgrb3, Trav6n-6, ENSMUSG00000115983, Prr13, Lgi1, Larp1b, Gm25757, 2210016L21Rik, Gm22965, Eef1akmt2, Rnf122, Stau2, Tns3, Aldoart2, Ttc6,
Samm50, Rtn4r, Creb3l1, Sstr4, Gm43805, Gm43290, Gcn1, Gm44253, Gm12766, Csrnp1, G0s2, Midn, Pipox, Gm36346, Eva1c, ENSMUSG00000086650, Lpar3, ENSMUSG00000107751, Borcs5, Idh3g, Ssr4, ENSMUSG00000104310, Fmo4, Gm10825, Gm46355,
ENSMUSG00000094164, Dhrs4, Spef2, Pacsin2, Ift140, Gm49861, Gabbr1, Rfx2, ENSMUSG00000073809, Gm13286, ENSMUSG00000086074, Pisd, Gm17136, ENSMUSG00000111639, Gm36908, Bacc1, Tmem267, 3110070M22Rik, Gm54621, Wnt7b, Gm49708, Gm49709, ENSMUSG00000088143, Gm31265, ENSMUSG00000118263,
Asb6, Atp6v1h, ENSMUSG00000111006, Gm15290, Gm49496, Atrnl1, Pds5a, Gm43649, Or52n4, Ppp2cb, Prss50, ENSMUSG00000102706, ENSMUSG00000098962, Scn8a, Gm50103, Crisp2, Gm49946, ENSMUSG00000097282, ENSMUSG00000084058, ENSMUSG00000105633, ENSMUSG00000105845, Tlr3, Gm45542, Lancl3, Gm28447,
ENSMUSG00000093251, Garnl3, Tasp1, Gm9361, Gm45828, Ctcf, Agrp, Gm5914, Gm16038, ENSMUSG00000097988, Kif18b, ENSMUSG00000096638, Prpf4b, ENSMUSG00000113170, Lzts2, Gm23010, Gm45080, Gm48135, Gm28592, Mrm1, Rps6ka5, Eml1, Ggt7, Olfm2, ENSMUSG00000099126,
Gm15369, Trav10n, ENSMUSG00000093256, Apobec2, Dazl, Rhov, Snord3b-ps2, Fhdc1, Crybb3, Lrrc32, Ppfibp2, Acot9, Capn2, 9530068E07Rik, Spag7, Gm25867, Mctp1, Trav8n-2, Gm44502, Gm50238, Abhd16a, Abcc10, Gm22858, Gm18763, Tkfc,
Ddb1, ENSMUSG00000104710, ENSMUSG00000108204, ENSMUSG00000108610, Gm44864, Pkd1l3, Ddx19a, Fgf13, Mcidas, Gm13344, Abi1, Cntrl, Gm43729, Mrpl20, ENSMUSG00000105987, Fam131b, Tex261, Gm25014, Kctd19, Lrrc36, Cnnm4, Jag2, Gm47250, Rfc4, ENSMUSG00000116733,
Gm42849, Adam32, Tspan6, Plpp2, Cltc, Fam124a, ENSMUSG00000115607, Gm17080, Arhgap26, Mir1258, Tafa3, Gm18330, Tmem150a, Gm28720, Gm44509, Ighv5-2, ENSMUSG00000096670, Dapk1, Trav5-1, Ttc39c, Gm50063, Kdm3b, Slc3a2, Ms4a19, ENSMUSG00000082931,
Gm24003, Anapc7, Ankrd42, Gm37008, BC051019, Sgf29, 2510046G10Rik, Tcerg1l, Inpp4b, ENSMUSG00000077272, Mir6896, Kansl1, Clba1, Ror2, Lrrc15, Kcnip2, Rnf103, Odad1, Gm45442, 4930448E22Rik, Myo1a, Ube2ql1, Gm48857, Cln5, Smagp,
Ypel1, Snrpd1, Smarca2, ENSMUSG00000098742, Bcas1os2, ENSMUSG00000077309, Tmeff2, Fzd5, Isca1, ENSMUSG00000089875, ENSMUSG00000114196, Gm49097, Scai, ENSMUSG00000092701, 0610031O16Rik, ENSMUSG00000086139, Tprkb, Nat8f1, ENSMUSG00000109198, Hnrnph3, Pbld2, Slc16a11, Asxl2, 1110002L01Rik, H4c6,
Ttll1, Ammecr1l, Gm43538, Gm37913, ENSMUSG00000108854, Gpi1, Tmem41b, Slc5a8, Cfap54, Ptprr, Fancl, Inhba, Gm47732, Arvcf, ENSMUSG00000089189, Rpl35, ENSMUSG00000094498, Iqsec1, Casp8, Sbno2, Gm49751, ENSMUSG00000076646, ENSMUSG00000061330, Gpr150, Cacna1h,
Gm13283, Echdc2, Rnf34, Psg19, Gm2734, Ints10, Gm47470, ENSMUSG00000115275, Trav8d-2, Dennd6b, Eef2kmt, Aifm3, Cemip2, ENSMUSG00000094812, Clcc1, Fam220a, Smim10l3, Gm9354, Gm35501, Lactb2, Shroom1, Gm74490, Glp2r, ENSMUSG00000088249, Ppt2,
Gm20460, Pcdhb15, Lamc3, Gm11077, Cd164, Cox11, Stxbp4, Prkaa1, Gm49607, Ticam1, Pcdhb10, Pcdhb11, Ilf2, Sgsm1, Gm3809, Rtn4, Gm50285, Gm26021, Tpm4, Bbs2, Bkgd, Mettl24, Gm48022, Tmpo, Ighv1-67,
Mir130a, Gm9701, Adamts17, Cbln1, Uaca, Gm26564, Gng7, Elovl7, Cabyr, Gm13284, Gm2694, Lemd1, Cited2, Tph2, Ice1, Arl15, Brpf3, Gm49864, ENSMUSG00000086699, Ttc14, Gm42508, Gm27024, Rasal1, Gimap8, Eps8,
Dcaf15, Carf, Tbc1d4, Gm18649, Zfp345, Kit, ENSMUSG00000096559, Rhox11, Gdpd2, ENSMUSG00000102140, Ugt1a7c, ENSMUSG00000083015, Il9r, Gm22960, Ell2, ENSMUSG00000114125, Tbx1, Gm42803, Sdk1, Apba2, Atp8b3, Myo19, Pigw, ENSMUSG00000114038, Drd3,
Naa50, Gm20447, Gm37753, Pcdha6, Pcdha9, Htr6, Gm23435, Whamm, Rfpl4b, Gm24179, Wdr81, Gm11731, Bace2, Rpl10a, Gm49889, n-R5s28, Myl12a, Etl4, Samd4b, Gm45054, Usp22, Galnt14, Dpy19l4, Tmem61, Gm15570,
Gmfg, ENSMUSG00000109002, Trim30a, Zfp949, Gm48461, Ap2b1, ENSMUSG00000094134, Prxl2c, Gm48556, Ly6g5b, Gm20517, Bysl, Med20, Or13c7b, ENSMUSG00000110296, Spsb4, Kat6b, Pcdha7, Tmem127, Gm43782, Zfp800, Spata2l, Dlec1, Pip5k1c, Snord49b,
Snord49a, ENSMUSG00000090381, ENSMUSG00000087979, Eif1ad, Banf1, Gm50239, Crtac1, Ogfr, Pklr, Gne, Gpatch3, Pdik1l, Park7, Bcl2l13, Prmt1, Npy1r, ENSMUSG00000097637, Coro2b, Uba1, 4930597G03Rik, Tnfrsf11b, Myc, Jpt2, Gm49909, A830021F12Rik,
Htr7, Zdhhc6, Vti1a, Gm52960, ENSMUSG00000105444, ENSMUSG00000080002, Cav1, ENSMUSG00000103522, 2410006H16Rik, Ighv7-2, ENSMUSG00000076760, Trim35, 1700001G11Rik, Cdc50c, Pcdhb4, Acvr1, Upp2, ENSMUSG00000069074, ENSMUSG00000078238, Akirin1, Gm19620, Zfp68, ENSMUSG00000043340, Gm42547, Gm15499,
B9d2, ENSMUSG00000086868, Sh2d4a, Gm29592, 1700113B09Rik, Hnrnph1, 9130213A22Rik, Trav12-1, Cfap43, Repin1, Gm44965, Grin2b, Gm26653, Gm10060, 6430548M08Rik, Gm29664, Gm34816, ENSMUSG00000095210, ENSMUSG00000096112, Rwdd2b, Taf11, Anks1, Pcdhb21, Gm11455, Tox,
Gm12795, Faf1, Uvssa, 1700016H13Rik, Vamp5, Mogs, Gm5119, Gm37744, Gm24286, ENSMUSG00000077457, ENSMUSG00000088527, Nxnl2, Gm48937, Mrps18b, Ppp1r10, ENSMUSG00000118329, Bmyc, Pik3cd, Plxna1, Fam229b, Gpx4, Ccdc88a, Tspoap1, Zfp346, Ep300,
ENSMUSG00000080527, Ifih1, Col1a2, Gm43921, St8sia1, Prkcb, Lmbrd1, Dusp10, 1700056E22Rik, Pcnx1, Trav10, Gm1604a, Efemp2, ENSMUSG00000087789, ENSMUSG00000081228, Spsb2, 5530601H04Rik, Gm37225, Cryzl2, Hagh, Fahd1, Cyp21a2-ps, Gtpbp2, Noxa1, Col5a1,
ENSMUSG00000085766, Gstm6, ENSMUSG00000087798, Slc1a4, Gm48321, Gm10548, Pcdha8, D330025C20Rik, Kcng2, Arln, 4933405D12Rik, Fosl2, Gucy1a2, Birc3, Gm25904, Dcaf12l1, Rassf5, Vamp4, ENSMUSG00000112115, Zc3h10, Trav12-3, Slc23a1, Gm50399, Mir6998, ENSMUSG00000050592,
Exo5, Gm44972, Abraxas2, ENSMUSG00000096676, Ddx59, Yeats4, Gm48772, ENSMUSG00000072723, Gm26661, Gm35853, Kcnk15, Ube2c, ENSMUSG00000086453, ENSMUSG00000099186, Mkrn2, Zfp444, ENSMUSG00000077939, A630095N17Rik, Rps15, ENSMUSG00000112096, Dnase1l3, Trav5-2, Gm48447, Olig2, Pcdha3,
Fxn, Gm14215, Fsd1l, Slc75a1, Ankle2, ENSMUSG00000104970, Brpf1, Plekha7, Efnb2, ENSMUSG00000040467, Gm53040, Gm45764, ENSMUSG00000099250, ENSMUSG00000105145, ENSMUSG00000105398, Ppm1a, Ntng2, Intu, ENSMUSG00000106227, Ubl3, Gm22193, Gm1627, Tmem63a, Gm48463, Gm48464,
Mir1932, Ass1, N4bp2, ENSMUSG00000106978, Cxcl3, Gm37092, Trip4, Csnk1g1, Gm48843, Nup85, Actn2, Plk2, ENSMUSG00000116413, Gm6686, Alkbh7, ENSMUSG00000069011, Gm43126, Gm37452, Gm19164, Best2, Gm35160, Pcdhb12, 6530402F18Rik, Hpca, Gm44141,
ENSMUSG00000081872, Gm43284, Rps11, Ldha, Chmp1b2, Tent5d, Uap1, Gm37748, Ccdc121rt1, Rhbdf2, ENSMUSG00000105488, Or2ad1, Dcdc2a, Gm22271, Itpa, ENSMUSG00000104960, Crebzf, Cklf, Gm39302, Gm9182, P3h4, Wbscr25, ENSMUSG00000109765, Hmgn5, Cbx4,
Prps1l3, ENSMUSG00000104593, Defb23, Tspan1, Prkag2, Dok7, Gm43411, ENSMUSG00000063171, Ppp1r15a, Eif2s3x, ENSMUSG00000052157, Gm37839, Ear-ps5, Trav8-2, Runx2, Sptbn5, Snhg11, Mecom, Elf2, Gm23432, ENSMUSG00000096832, Dpp6, Gm10224, Plekha4, Srcap,
Gm34099, Itgb1, Blacat1, Mfsd6l, Rac3, ENSMUSG00000105605, Taf8, Capn1, Gm13277, Gm16499, Ppme1, C2cd3, Sh3kbp1, Gm15374, Rpl27, Wdr89, ENSMUSG00000076676, Shisa2, Hira, ENSMUSG00000073394, ENSMUSG00000089999, Gpr153, Mmp17, Tomt, Cul4a,
Pcid2, Adam5, Fam199x, Gm38380, ENSMUSG00000118295, Gm31645, C430042M11Rik, Grb14, Atxn7l2, Tmem67, Ifnb1, Cxcl2, Mios, Tenm4, Gm24375, Slc25a36, Trpm8, Sox11, Tomm20l, ENSMUSG00000114028, Rtf2, LOC118568483, ENSMUSG00000052749, Gm27219, Gm22540,
Nif3l1, Cdk19, ENSMUSG00000038491, ENSMUSG00000084622, Gm11960, Adora2b, Cys1, Pdhb, Thtpa, Usf3, 2310069B03Rik, Gm23908, Arhgef1, Snrnp70, Mfhas1, Ntm, Las1l, Gm33222, ENSMUSG00000104201, Prep, ENSMUSG00000112195, Pou5f2, Trav10d, ENSMUSG00000115490, ENSMUSG00000117431,
Gm28156, Ighv7-1, Zfp72, Plxnb2, D630045J12Rik, Prr14, B3gnt3, Gadl1, Gm47591, Cby3, Gdpd1, Khdrbs3, Pacsin1, Ndufs8, Bcl2l1, ENSMUSG00000084404, ENSMUSG00000098693, Hcar1, ENSMUSG00000106734, Gm17055, ENSMUSG00000109355, Tpcn2, ENSMUSG00000084911, Gm29387, Amz2,
ENSMUSG00000044081, Zfp65, Trav9d-1, Gm50252, Zfp335, Zfp335os, Ywhag, Abr, ENSMUSG00000085044, ENSMUSG00000093587, Nuggc, Ncs1, Gm25569, Arfgap1, Gm35507, F3, Gm43823, Gm25485, Catsper4, Plekha8, Cpeb1, P4ha3, Shcbp1, Tmed3, Gm9767,
Tmem200a, Mir6929, Ighv1-69, Mroh5, Rmp24, Zfp217, Gm12524, Gm22792, ENSMUSG00000108692, Atxn2l, Cldn23, Gm16330, Gnb5, ENSMUSG00000093132, Rhobtb1, Gm26542, Tmem102, Ppp1r36, ENSMUSG00000084688, Gm50242, Dnajc1, Stam2, Lysmd1, Scnm1, Polr3gl,
Scarb2, Gm44632, Gramd1b, Gm39329, ENSMUSG00000086695, Misp, Gm24433, Rundc1, Gm27029, Ptges3l, Wbp2, Pde8b, Pcdhb18, Trim2, Gm12898, ENSMUSG00000094527, ENSMUSG00000109574, Ears2, Tnnt3, Gm8049, Lrrc49, Htr1b, Gm26395, Gm49868, ENSMUSG00000073594,
Pcdha12, Cnbd2, Gm16232, Mdn1, 4930407G08Rik, Det1, ENSMUSG00000108791, ENSMUSG00000073985, Plekha2, ENSMUSG00000110148, Opcml, Glra2, Alox8, Gm4804, Map4k5, Gm26019, ENSMUSG00000087830, ENSMUSG00000084213, ENSMUSG00000093160, Meiosin, Ccnjl, Gm22762, Trdv1, Scand1, Gm43548,
Ccn1, ENSMUSG00000097183, Gm13275, Gm24666, Zfp27, Neo1, Myo1b, Gm28404, Slc30a5, Etv5, Mpc1, ENSMUSG00000076234, Gm13875, ENSMUSG00000102510, Gm23077, Gm26436, ENSMUSG00000081592, Cpt1c, Snord13, Eif3g, H2ax, ENSMUSG00000105072, Gm48853, Pth2r, Dtymk,
Slc19a1, Gm9111, Inhbe, Arhgdia, ENSMUSG00000102881, Kcnf1, Mir6945, Neudnr, ENSMUSG00000081840, Ppara, Tubgcp6, ENSMUSG00000086213, ENSMUSG00000104241, Hdac1, Tnfrsf8, Nipal1, ENSMUSG00000085080, Myo1d, Dynll2, ENSMUSG00000104911, Zfp647, ENSMUSG00000092512, Pcdhga12, Nr3c1, Gm50307,
Tcf7l2, Gpr3, Mad2l2, Akt2, Dlc1, Bcl9l, ENSMUSG00000082423, Lypd1, Gm11541, Narf, Flvcr2, Cntnap3, ENSMUSG00000088749, ENSMUSG00000082103, ENSMUSG00000117425, ENSMUSG00000082066, Slc30a4, Tpd52l2, Ddx55, Gm16201, LTO1, Bc1, Soat1, Gm48838, 9330182O14Rik,
Pcdha2, ENSMUSG00000105465, Mir7006, Abhd18, Noc2l, Kcnip4, Hapln3, Crnde, ENSMUSG00000112479, Osbp2, ENSMUSG00000113504, Gm48228, Qtrt2, Ptchd4, Tor1b, ENSMUSG00000084694, Tlr2, Plekhn1, Ccdc106, Gm15510, 2900076A07Rik, Gm44855, Gigyf2, Gm47473, Gm24794,
Lrfn2, Snord67, Mfsd8, Gm2011, Cers2, ENSMUSG00000093424, Gm24235, Tlr1, Gm37736, ENSMUSG00000118444, ENSMUSG00000118477, Or14a258, Tango6, Glce, Mir5133, Nck2, Nsg2, 4930518P08Rik, Exosc4, Xdh, Exoc6, Dcaf17, Mettl8, Gm17114, Gm12967,
ENSMUSG00000099322, Wdfy3, ENSMUSG00000106492, Phkg1, Gm25726, Adrb3, Dpep3, Taf1c, Nedd4, D430036J16Rik, ENSMUSG00000098743, Gm9765, Dctn2, Fastkd3, Mtrr, Trav6-7-dv9, Pcdhb19, Gm55214, Cwh43, Kntc1, Rsrc2, Klhdc10, Adm, Gm45449, Sipa1l2,
Eif1b, D830035M03Rik, Higd1a, ENSMUSG00000111079, ENSMUSG00000086584, Gm24771, Pcdha5, ENSMUSG00000081157, Nhlrc3, Proser1, Gm10359, Fus, Map2k7, Gm49320, Prag1, Tecr, Kdm4dl, Lrrc1, ENSMUSG00000099094, Pnkd, Tuba4a, Ddx24, Hnrnpm, Ankrd68, Gm14244,
Smim26, Smim8, Scmh1, Ptp4a2, Eid2, Wnt11, Bltp3b, Lgr5, Rhbdl3, B230217C12Rik, Exd2, ENSMUSG00000095612, Zfp41, Hapstr1, Zfp598, 1110059E24Rik, Abhd17b, Gm45352, Gm25878, 1700007M16Rik, ENSMUSG00000094830, Hcn3, Gm43244, Rmdn1, Mad1l1,
Ppp6r1, Gm44878, Gm25906, Gm26971, Gm47186, 2010007H06Rik, Pou2af3, Ighv2-2, Heatr5b, Gpatch11, ENSMUSG00000048316, Tmem74b, Ddx27, Gm38153, Slc44a3, A530020G20Rik, Ppt1, ENSMUSG00000104978, Gnb3, Gm44658, Bckdha, Exosc5, Gm16764, Gm22018, D730003K21Rik,
ENSMUSG00000113880, Ust, Zfp692, Pfas, Alox12, ENSMUSG00000102038, Ube2o, Golga5, Nt5dc2, Fance, Gm23201, ENSMUSG00000077698, Gm42874, Mir7032, Kcnc1, Rpp25, Rsl24d1, Gm23748, Gm37166, Pofut2, Gm10941, Gdf7, Trav7-1, Hsd17b8, Cenpb,
Gm43545, Mir129-1, Rabac1, Def8, Arhgap6, Cfap221, Dyrk3, Pafah1b1, Mlh3, ENSMUSG00000095565, Trav9n-1, Ly6k, Gm25276, Satb1, ENSMUSG00000103753, Erich2, Erich2os, Pdia3, Catsper2, Adra2c, Gm23272, Apoe, Btbd10, Gm45892, Gm16577,
Gm6627, Galnt10, Gm11496, Gm23774, Trav9-2, ENSMUSG00000088971, ENSMUSG00000109857, Gm49644, Morc1, Dop1b, ENSMUSG00000089684, Dido1, Slc50a1, Gm12538, Gm44971, Dctn6, Ipmk, Fzd2, Sgo1, Lbh, 1700001G01Rik, Smad7, C1ql3, 2900005J15Rik, Wasf3,
ENSMUSG00000107066, Nrg1, Cpe, ENSMUSG00000083981, Fmn2, Rbfox3, Tspan13, Mast4, ENSMUSG00000114728, Trav6-1, Slc4a8, Dact2, Gm34510, Snord52, Pcdha1, Gm20544, ENSMUSG00000106733, Flna, Klhl15, Gm26352, Uqcr11, Gm48564, Zhx1, Gm29394, Gramd2b,
Cuedc2, Gm37811, Vmn2r-ps13, Dtx2, Fbxl18, Gm44475, Gabra5, Pde7b, Utp18, Mbtd1, Nme2, ENSMUSG00000098827, Gm49650, Pcdhb7, Pcdhb8, Ifit2, Mrps2, Wt1, Armc10, Fbxl13, Mir5619, Lmtk3, ENSMUSG00000110997, Cop1, Gm47615,
Dph3, Oxnad1, ENSMUSG00000105222, ENSMUSG00000040078, ENSMUSG00000086614, Aamdc, Cyba, Cntnap1, Ccr10, Pdcd2, Msrb1, Gm24457, Gm11822, ENSMUSG00000094417, Foxp2, 1700027F06Rik, Gm45380, Zfp809, Dlg3, Becn1, Btnl1, ENSMUSG00000083777, Zfp1004, Sfpq, ENSMUSG00000106331,
Clec4d, Ferry3, Klhl2, ENSMUSG00000094824, Gm12213, Tmem94, Amph, Kcns2, Csrnp2, Cpox, Rpl22, Or2f1b, Rnf141, ENSMUSG00000087291, Gm29502, Zfp219, Trim26, Gm7527, Gm30593, ENSMUSG00000078872, Lxn, Hmgb1-ps5, B4galt2, Gm12841, Fhad1os1,
Vamp8, Tacr1, Gm44721, Gm45804, Fa2h, Gm22717, Gm47950, Sat1, Gm15172, Pigs, Ighv1-12, Rps2, Snora78, ENSMUSG00000090101, H2-M6-ps, Man2a1, Rnf125, Rprd1a, Gm24409, Fabp12, Gm25653, ENSMUSG00000083309, Pml, ENSMUSG00000087741, Bcl11a,
Gm48553, Wdsub1, Gm29254, ENSMUSG00000084513, Has3, Gm45353, Gm28587, ENSMUSG00000101666, ENSMUSG00000103603, Tmem163, Desi2, ENSMUSG00000112451, Tspan10, ENSMUSG00000088403, Crip1, ENSMUSG00000113014, Ube2l3, Nutm1, Gm12391, Gm15749, Zkscan1, Ptpre, Lrp2bp, G430095P16Rik, Tmem231,
Leo1, Zmym3, Gm18776, Snord37, Crlf3, Slc22a23, B230219D22Rik, Gm40983, ENSMUSG00000115138, Clcn2, Timm21, Fbxo15, Pla2g12a, ENSMUSG00000087614, Atp5mf, 1810012K16Rik, Gm23341, 9230116L04Rik, Fgf7, Gimd1, St6galnac5, Cfap74, ENSMUSG00000106513, ENSMUSG00000097439, Snapc5,
Gm37503, Rpain, Limd2, ENSMUSG00000075480, Ighv10-2, Thrb, Sox8, Cerox1, Clic5, Ttbk1, Snx32, Gm25501, Rab2a, Hes5, Gm20421, Gltp, Dynll1, ENSMUSG00000086368, Gm13848, Rnf181, Lyzl4, 6030498E09Rik, Gm8522, Helz, ENSMUSG00000094951,
Gm47450, Trappc13, Trim23, Shld3, Atxn7, Rrp7a, H2-Ab1, Gm17315, Cdc42ep3, Atl2, Lin7c, Rgs3, Snrnp35, Upk3bl, Gm22267, Arf5, Sinhcaf, Insc, ENSMUSG00000080058, Gm10634, Mthfsl, Gm29570, Daam1, Tubb2a, ENSMUSG00000025867,
BC048507, Nnt, ENSMUSG00000116207, Mir6953, Gm49467, Nrros, Cdc42bpg, Accsl, Zfp1005, Spo11, Zfp697, ENSMUSG00000102771, Sema3f, Vipr1, Lonrf3, ENSMUSG00000086426, Arl4d, Plek2, Fignl2, ENSMUSG00000098964, ENSMUSG00000087510, Zdhhc4, ENSMUSG00000089889, Lnx2, Polr1d,
1700030M09Rik, Esam, Inava, 1700113H08Rik, Nacad, Lpcat1, Enc1, Cdk7, 2410022M11Rik, Gm49501, Nrxn1, Rpf1, Gm12475, Sirt4, Fam221a, Eef2k, ENSMUSG00000091147, Rwdd1, Gm48045, Gadd45b, Epn2, Qtgal, Gm43517, Gm2649, Mmp14,
Gm49725, Slc29a1, ENSMUSG00000063314, Elovl1, Pptc7, Impdh1, Gm45133, Zfp715, Sdhd, Timm8b, Dock3, ENSMUSG00000092963, Sgk1, ENSMUSG00000084145, Gm33680, Krt8, Gm36026, Snora17, Rif1, Slc39a8, Pabpc4, Acot7, ENSMUSG00000077356, Gm44759, Gm45587,
Gm37710, ENSMUSG00000115811, Gm16195, Ndufv3, Ehd3, Pcyox1l, Tti1, Rprd1b, Synpo2, Gm28614, Prss23, Gm29017, Atp5f1d, Gm12250, Tmem132e, ENSMUSG00000077285, Ighv7-4, Pced1b, Slc12a2, Lrfn4, Ccdc30, Ppcs, Zmynd12, Gm24878, Gm23015,
Tas2r126, Or2f2, Chst15, Mbnl3, Pcdhga3, Plaat5, Tal2, ENSMUSG00000093129, Rhbdd2, Rmnd5a, Ctsc, Ndufa13, Tssk6, Kxd1, Renbp, Zfx, Spata3, Cyp27b1, Gm16140, Ebf2, ENSMUSG00000093744, Ankrd63, Map1a, Tmem268, Dab1,
Gm36503, Hmgxb4, Gm47362, Gm47363, Gm11683, Tex19.1, Epb41l4a, Ralgds, ENSMUSG00000083722, 4930470P17Rik, ENSMUSG00000057359, Mir760, ENSMUSG00000105057, Zfp618, Mxra8os, Adap1, Gm25860, Emsy, Abca15, ENSMUSG00000109587, ENSMUSG00000081571, Igfbp4, Atad2b, Gm22358, Ctsr,
Fgf14, Fnbp1, ENSMUSG00000046219, Gm11906, ENSMUSG00000105897, Trim21, Stx1b, Thap1, Poglut3, Wdr45b, ENSMUSG00000095204, Ero1b, Arid1b, Fkbp5, Gm49985, Or5a3, Gna14, Gm14173, ENSMUSG00000076230, Zbtb46, Gbx1, Arpc3, Vkorc1, Gm45601, Gm47268,
Hjurp, Gm23996, Stat2, ENSMUSG00000082726, Gm11594, ENSMUSG00000113878, Mir1188, Ighv8-1, ENSMUSG00000094865, Gm48176, Ncoa4, Ap1g2, Ankrd33, Ly6g6e, Pcdhb3, Ccdc85b, Ppp1r16b, Gm13055, Evc2, Tbc1d1, Spint2, Gm44872, Cacna1a, Drc11, 4930434B07Rik,
Bpnt1, ENSMUSG00000075162, Ntn1, Spem3, Fgf12, Clpp, E230025N22Rik, Btrc, ENSMUSG00000114673, Lrp8, Lrp8os3, Gab1, Fbxo22, Cmtm8, Atg16l1, Trp53bp2, ENSMUSG00000073482, Tcf3, Flii, Rapgefl1, ENSMUSG00000092371, Wipi1, Mir3066, ENSMUSG00000088802, Gm49595,
Gm8900, Tomm6, Zfp521, Pcdhb9, Esrra, Gm13778, Fibin, Phc2, Zfp526, Psmd7, ENSMUSG00000079988, Mapk9, Tex19.2, 3200001D21Rik, ENSMUSG00000096074, Cmya5, Ppp6r2, Stard9, Nbea, Gm24536, Gm13725, Trim30d, 2310030G06Rik, Acvr2b, Gulp1,
ENSMUSG00000101995, Gm12016, Gm11672, Micu2, ENSMUSG00000097303, Pcyt1a, Zdhhc14, Jak2, 9430015G10Rik, Mir149, Nenf, Ccdc85a, Dock9, ENSMUSG00000117823, Vstm2l, Lmo4, Ankrd6, Ggcx, Pgghg, Matcap1, Gm22658, Gm22471, Traf4, Dtnb, Gm47954,
Erich6b, Fbxo43, Wnt10b, Gart, Gm29805, Gm38299, Ccng2, Pianp, Gm24120, ENSMUSG00000081796, Gm48891, Gm48892, Cdc34, ENSMUSG00000085167, ENSMUSG00000108218, Snap47, Jmjd4, Gm28180, Inpp5k, Dhrs13, Dhrs13os, Tmub2, Gm17194, Rdh11, Elmo1,
ENSMUSG00000097493, Glyr1, Ubn1, Prkn, Pex39, Ctnna1, Gm50181, Gm22676, ENSMUSG00000082029, Sulf2, Npepl1, Platr4, ENSMUSG00000084846, Aldh1b1, P3h1, Map3k6, Cytl1, Gm43688, Gm43480, Prr23a2, Il1rapl2, Gm47516, Cct2, Zmynd15, Thra,
ENSMUSG00000112003, Hivep1, Appl1, Uggt2, Gm16835, Naa60, Gm20695, Gm20442, Pcdhb20, Dcc, ENSMUSG00000077480, Gm15763, Gabrg3, Gm9962, Xpo6, Sh3rf1, ENSMUSG00000093404, Spryd4, Chad, Gm32443, Gm22777, Pcdha11, Kyat3, Gm25721, ENSMUSG00000108090,
Stard5, Gm16638, Gm33728, Mir103-1, ENSMUSG00000092894, Gm12205, Cnp, 5730507C01Rik, Gm35692, Rpl23a-ps5, Mir101a, Syt5, Gm45774, ENSMUSG00000100811, Tfcp2l1, ENSMUSG00000091876, Fam181a, Gm22379, Ghr, Gm50007, Mrps18a, Ubxn6, Fen1, Tmem258, Cst3,
ENSMUSG00000098622, Gm45167, ENSMUSG00000063623, Mtus1, Gm45483, ENSMUSG00000101209, Klf8, ENSMUSG00000088291, Zc2hc1c, ENSMUSG00000093334, Gm47797, Gm49086, Smchd1, Pcdhb14, Trpc4, Gpr157, Rbmxl2, Slc4a3, Tor1aip1, Nrbf2, Cpsf6, Gm23182, Gm47907, Gjb2, Arid2,
Rhot2, Hectd2, Gm17952, Afap1, Cdc16, Azi2, Wnk3, Mir6409, Krt222, Gm49309, Troap, Gm34284, Dvl3, Gm16618, Dhtkd1, Mannr, Dnai3, Slc35e2, Kctd8, Ereg, Gm19610, Gm23244, Atp6v1e1, Zfp114, Gm45838,
Tacc2, Calr, ENSMUSG00000087685, Pde4a, Ginm1, Moxd1, Dph1, Adi1, ENSMUSG00000094194, Ryr2, Tep1, Gm23437, ENSMUSG00000115641, Zfat, Lztr1, Comt, Txnrd2, Mep1b, Gm36092, Prkg1, Kcnip3, Rarres1, Cgref1, Trbv19, ENSMUSG00000110060,
Cnot10, Chst7, Stk26, Ptpn18, Ppil4, ENSMUSG00000096498, ENSMUSG00000076677, Cwc27, Srek1ip1, Fbxo16, Dgkh, Gm22299, Bdh1, Gm15743, ENSMUSG00000059291, Hipk2, Gm5312, ENSMUSG00000087989, Gm21974, Gm50464, Vps11, Rb1cc1, ENSMUSG00000090031, Gm15372, Mgat1,
Cyb561, Gm9910, Pde4d, Mir1904, Itga6, Gpbp1l1, Gm13029, Mrfap1, Tead2, Gm4275, Rpl13, Vps26b, Slc37a2, Gm48081, 3632454L22Rik, Bex2, Gm23901, Tmed4, Ddx5, Cep95, Mycn, Txndc15, ENSMUSG00000114544, Upk3a, ENSMUSG00000092014,
Nol4, Rbfaos, Dusp5, Gm50394, Defb28, 5430405H02Rik, Gm38509, Mir7030, Mest, Hnrnpul1, Mesd, Gm49493, Tspan4, Mthfs, Slc35a2, Tagln2, Tmc6, ENSMUSG00000113420, ENSMUSG00000080443, Gm22498, Gm18368, Kcnq3, 2300002M23Rik, Gm49887, Hspa12a,
Harbi1, ENSMUSG00000085417, CK137956, Tnfrsf18, Sbno1, ENSMUSG00000099144, Calca, Gm45155, Fnta, Zc3h18, Gm20519, Slc35g2, Armcx6, Tceanc, Phykpl, 5730455P16Rik, Nsd1, Dlgap5, Defb43, Cdh12, Gm5217, ENSMUSG00000116821, Nr1i2, Atg13, BC021767,
Gm13288, Cpt2, Nasp, ENSMUSG00000107362, Plxna4, Trbv29, Nox4, Ubfd1, Cd81, R74862, Mrgprf, Crtc1, Fundc1, Dock10, Ccdc138, H2az2, Ncbp3, Nek8, LOC108167922, Gm20613, Ppp2r2a, Zfp763, Chka, D930032P07Rik, Gm37209,
Gm45354, Guf1, ENSMUSG00000107291, 4930433N12Rik, Ano10, Trpa1, Gstt2, Kcnh4, Gm2237, Cldn10, Heg1, Mir6367, Nfe2l2, E030042O20Rik, Eif2ak4, Slc12a5, Prune1, Sbds, Tyw1, Gm8035, Vmn1r20, Gm24210, Zfp426, Asb1, Ulk2,
Phf11d, Amdhd2, ENSMUSG00000082848, Atad1, Nt5c2, Gm13885, ENSMUSG00000070834, Sytl1, Mapk10, Ccdc62, Syt17, Gm23609, ENSMUSG00000081375, ENSMUSG00000104351, Gm34068, Ubtd2, Flcn, ENSMUSG00000087249, Ccdc182, Flrt2, Ddx46, Gm49080, Brd8dc, Srxn1, Trim14,
Gm16731, Cd36, Ppef2, ENSMUSG00000095477, Vmn1r40, ENSMUSG00000097462, ENSMUSG00000108923, Insl3, ENSMUSG00000110528, Rragb, Prkag3, Gm12212, ENSMUSG00000095429, 4930588K23Rik, Robo1, Mcfd2, Med12l, Gm43570, ENSMUSG00000083368, Elapor2, Gm15734, Gm16014, ENSMUSG00000088602, Ndufa12-ps, Tecpr1,
Gm43267, Gm23641, Gm24230, Gm18991, ENSMUSG00000111335, ENSMUSG00000099183, Ggt6, Prss16, ENSMUSG00000114554, Rogdi, Dync2li1, Gm49969, Gm50246, Cabp2, Ina, Pdlim5, Nkain3, Gm43020, Rabgef1, ENSMUSG00000090981, 1810049I09Rik, ENSMUSG00000110236, Gm9050, Pcnt, Socs2,
Coasy, ENSMUSG00000085072, ENSMUSG00000114047, ENSMUSG00000099299, Gm48357, Gm8795, Mapk8, Rgcc, Gm4775, Snn, Gm25896, Cbr3, Bpifb1, ENSMUSG00000083404, Ywhaq-ps2, ENSMUSG00000100219, Fkbp8, Gm16091, Cdh1, Zfp280d, Gm27253, Gm27158, Dcaf1, Slc60a1, Abhd17a,
ENSMUSG00000088553, Gm48827, Gm24233, Gm48134, Gm23129, Zfp740, Mix23, Synj2, Armc12, Gm41506, Gm49979, Naa20, ENSMUSG00000087684, Gm11404, P2ry6, Lrrfip2, Ctps2, Prrc2c, ENSMUSG00000097689, ENSMUSG00000099059, Kcnh3, Prkce, ENSMUSG00000100320, Ndst1, ENSMUSG00000087332,
Gm13226, Hrk, Rnft2, Zfp746, Vwa3a, Gm44661, Gm25759, Gm14376, Nodal, Mbd3, ENSMUSG00000088861, Mir6924, Fam120a, Gm49150, Timm8a2, Gm52954, Pabir1, Gm13357, Gm43445, Gm13045, Gm43312, Mindy4, Thumpd1, Agpat3, Ptges3,
Or2z2, Gjd3, Gm49698, Gm48458, Wdhd1, Socs4, Trav5-4, Galnt1, Fndc11, Tdrkh, Gm42463, Gm15842, ENSMUSG00000092402, Mir706, Ntf5, ENSMUSG00000087408, Mvd, 4930546K05Rik, Myo9a, Senp8, Gm53006, Nhsl2, Gm38245, Copz2, Dusp3,
Cfap97d1, Gpr142, Sphk1, 1700030C10Rik, Trav12-2, Fam135b, Cryzl1, Neat1, Otud6b, Fhad1, Gm6450, Lamtor4, Gadd45a, E230016M11Rik, Gm44053, Gm45734, ENSMUSG00000085688, Gm47976, ENSMUSG00000084139, ENSMUSG00000113980, Abcc4, Laptm4b, Dlg1, Gm16554, Mir3085,
Prpf38b, Rbm19, Eif3b, Kat6a, Tlcd5, Syn1, Gm14983, Gmppa, Gm47955, Bcl2, Nav3, Trim17, H2ac25, H2bc26, ENSMUSG00000106175, Nin, Ctnnd2, Emp2, Nmt2, ENSMUSG00000083856, Fbxo10, ENSMUSG00000104545, Gm43887, H4c16, Gm43969,
Gm44917, Dpep2nb, Nrg4, Bhlhb9, Gm15664, Zfp672, Arrb2, Itga3, Trav18, Gtf2f1, ENSMUSG00000109739, Gm50041, Fcnaos, Il6ra, Gm42809, Lsm10, Fuca1, Zfp777, Nr3c2, Adgrg1, Galns, Fat3, Herpud2, Gm29642, ENSMUSG00000065037
